Gene set: PTPRR
Organism: Homo sapiens
Source: Harmonizome dataset MSigDB Cancer Gene Co-expression Modules
Set type: co-expressed gene
Association: gene-gene associations by co-expression of genes across collections of microarray samples
Measurement: gene expression by microarray or RNA-seq
protein tyrosine phosphatase, receptor type, R. The protein encoded by this gene is a member of the protein tyrosine phosphatase (PTP) family. PTPs are known to be signaling molecules that regulate a variety of cellular processes including cell growth, differentiation, mitotic cycle, and oncogenic transformation. This PTP possesses an extracellular region, a single transmembrane region, and a single intracellular catalytic domain, and thus represents a receptor-type PTP. Silencing of this gene has been associated with colorectal cancer. Multiple transcript variants encoding different isoforms have been found for this gene. This gene shares a symbol (PTPRQ) with another gene, protein tyrosine phosphatase, receptor type, Q (GeneID 374462), which is also located on chromosome 12. [provided by RefSeq, May 2011] (NCBI Entrez Gene Database, 5801)
Link: http://www.broadinstitute.org/gsea/msigdb/cards/MORF_PTPRR

Genes (103):
- ABCB1 (ATP binding cassette subfamily B member 1)
- ADAM20 (ADAM metallopeptidase domain 20)
- ADAMTSL3 (ADAMTS like 3)
- AKAP3 (A-kinase anchoring protein 3)
- APOBEC1 (apolipoprotein B mRNA editing enzyme catalytic subunit 1)
- ATF2 (activating transcription factor 2)
- ATXN3 (ataxin 3)
- BRD4 (bromodomain containing 4)
- CADM4 (cell adhesion molecule 4)
- CALN1 (calneuron 1)
- CAMTA1 (calmodulin binding transcription activator 1)
- CCR3 (C-C motif chemokine receptor 3)
- CDC73 (cell division cycle 73)
- CDH8 (cadherin 8)
- CDKL5 (cyclin dependent kinase like 5)
- CLCN3 (Cl-/H+ antiporter 3)
- CMKLR2 (chemerin chemokine-like receptor 2)
- COL19A1 (collagen type XIX alpha 1 chain)
- COL8A1 (collagen type VIII alpha 1 chain)
- CRHR1 (corticotropin releasing hormone receptor 1)
- CTSB (cathepsin B)
- DAZL (deleted in azoospermia like)
- DBT (dihydrolipoamide branched chain transacylase E2)
- DMD (dystrophin)
- DNAJC22 (DnaJ heat shock protein family (Hsp40) member C22)
- DRD1 (dopamine receptor D1)
- EDIL3 (EGF like and discoidin domains 3)
- EXOC4 (exocyst complex component 4)
- FAM153B (family with sequence similarity 153 member B)
- FGA (fibrinogen alpha chain)
- FSHR (follicle stimulating hormone receptor)
- FZD5 (frizzled class receptor 5)
- GCM1 (GCM transcription factor 1)
- GLRA3 (glycine receptor alpha 3)
- GNG4 (G protein subunit gamma 4)
- GPR19 (G protein-coupled receptor 19)
- GRIK1 (glutamate ionotropic receptor kainate type subunit 1)
- HCRTR2 (hypocretin receptor 2)
- HNF1A (HNF1 homeobox A)
- HOXC11 (homeobox C11)
- HSD3B2 (hydroxy-delta-5-steroid dehydrogenase, 3 beta- and steroid delta-isomerase 2)
- HTR1E (5-hydroxytryptamine receptor 1E)
- IFNA1 (interferon alpha 1)
- IFNA10 (interferon alpha 10)
- IFNA14 (interferon alpha 14)
- IFNA2 (interferon alpha 2)
- IL7 (interleukin 7)
- ITGBL1 (integrin subunit beta like 1)
- JADE3 (jade family PHD finger 3)
- KCNA5 (potassium voltage-gated channel subfamily A member 5)
- KLRC4 (killer cell lectin like receptor C4)
- KRT2 (keratin 2)
- KRT34 (keratin 34)
- LDB3 (LIM domain binding 3)
- LECT2 (leukocyte cell derived chemotaxin 2)
- LGI1 (leucine rich glioma inactivated 1)
- MAGEA8 (MAGE family member A8)
- MAGEA9 (MAGE family member A9)
- MAP2 (microtubule associated protein 2)
- MAP2K7 (mitogen-activated protein kinase kinase 7)
- MDM2 (MDM2 proto-oncogene)
- MINDY2 (MINDY lysine 48 deubiquitinase 2)
- MPP3 (MAGUK p55 scaffold protein 3)
- NEB (nebulin)
- NHEJ1 (non-homologous end joining factor 1)
- NPAS2 (neuronal PAS domain protein 2)
- NPFF (neuropeptide FF-amide peptide precursor)
- NR3C2 (nuclear receptor subfamily 3 group C member 2)
- OCM (oncomodulin)
- OR2B6 (olfactory receptor family 2 subfamily B member 6)
- PART1 (prostate androgen-regulated transcript 1)
- PAX6 (paired box 6)
- PHOX2B (paired like homeobox 2B)
- PLPPR4 (phospholipid phosphatase related 4)
- POLR1HASP (POLR1H antisense, pseudogene)
- PSG1 (pregnancy specific beta-1-glycoprotein 1)
- PTPN20 (protein tyrosine phosphatase non-receptor type 20)
- PTPRR (protein tyrosine phosphatase receptor type R)
- RAD51D (RAD51 paralog D)
- RNF24 (ring finger protein 24)
- RORB (RAR related orphan receptor B)
- RREB1 (ras responsive element binding protein 1)
- RYR3 (ryanodine receptor 3)
- SERPINA4 (serpin family A member 4)
- SIX6 (SIX homeobox 6)
- SLC15A1 (solute carrier family 15 member 1)
- SLC17A1 (solute carrier family 17 member 1)
- SLC17A3 (solute carrier family 17 member 3)
- SLC46A3 (solute carrier family 46 member 3)
- SPRR2C (small proline rich protein 2C (pseudogene))
- SRPK3 (SRSF protein kinase 3)
- ST8SIA1 (ST8 alpha-N-acetyl-neuraminide alpha-2,8-sialyltransferase 1)
- STAC (SH3 and cysteine rich domain)
- SUPT3H (SPT3 homolog, SAGA and STAGA complex component)
- TBXT (T-box transcription factor T)
- TENM4 (teneurin transmembrane protein 4)
- TLL1 (tolloid like 1)
- TMEM26 (transmembrane protein 26)
- TTTY1 (testis expressed transcript, Y-linked 1)
- USP46 (ubiquitin specific peptidase 46)
- ZNF132 (zinc finger protein 132)
- ZNF157 (zinc finger protein 157)
- ZSCAN26 (zinc finger and SCAN domain containing 26)
